Organism: Xenopus tropicalis
Source: Alliance of Genome Resources disease annotations
Evidence codes: IEA electronic annotation

Associated genes (1):
- trappc11 (trafficking protein particle complex subunit 11): implicated via orthology, IEA based on TRAPPC11 (Hsa), trappc11 (Dre)

Disease: autosomal recessive limb-girdle muscular dystrophy type 2S
An autosomal recessive limb-girdle muscular dystrophy that has material basis in homozygous mutation in the TRAPPC11 gene on chromosome 4q35.
Identifier: DOID:0110287
Synonyms: AUTOSOMAL RECESSIVE LIMB-GIRDLE MUSCULAR DYSTROPHY TYPE R18; LGMD2S; LGMDR18; limb-girdle muscular dystrophy, autosomal recessive 18; limb-girdle muscular dystrophy, type 2S; TRAPPC11-RELATED CONDITION
Parent terms: is a autosomal recessive limb-girdle muscular dystrophy
